# Natural_killer_cell (part 1 of 4)

Organism: Homo sapiens
Source: Enrichr library Jensen TISSUES
Set type: genes or proteins expressed in a tissue or cell type
Resource: http://tissues.jensenlab.org/

Genes (9522):
61E3, A1CF, A6NFM0, A8MVX7, AAAS, AACS, AADAT, AAGAB, AAK1, AAMDC, AAMP, AAR2, AARS1, AARS2, AASDHPPT, AATF, ABAT, ABCA1, ABCA10, ABCA12, ABCA13, ABCA3, ABCA5, ABCA7, ABCB1,
ABCB10, ABCB4, ABCB5, ABCB7, ABCB8, ABCB9, ABCC1, ABCC10, ABCC5, ABCC9, ABCD1, ABCD2, ABCD3, ABCE1, ABCF1, ABCF2, ABCF3, ABHD1, ABHD10, ABHD11, ABHD12, ABHD14A-ACY1, ABHD14B, ABHD15, ABHD16A,
ABHD17A, ABHD17B, ABHD17C, ABHD18, ABHD2, ABHD3, ABI1, ABI2, ABI3, ABI3BP, ABITRAM, ABL1, ABL2, ABLIM1, ABLIM3, ABR, ABRACL, ABRAXAS1, ABRAXAS2, ABT1, ABTB1, AC092811, AC115618, ACAA1, ACAA2,
ACAD10, ACAD8, ACAD9, ACADM, ACADS, ACADSB, ACADVL, ACAP1, ACAP2, ACAP3, ACAT1, ACAT2, ACBD3, ACBD5, ACCS, ACD, ACE, ACE2, ACIN1, ACLY, ACO1, ACO2, ACOT1, ACOT12, ACOT13,
ACOT2, ACOT7, ACOT8, ACOT9, ACOX1, ACP1, ACP2, ACP5, ACRV1, ACSBG2, ACSF2, ACSF3, ACSL1, ACSL3, ACSL4, ACSL5, ACSL6, ACSS1, ACSS2, ACSS3, ACTA1, ACTA2, ACTB, ACTBL2, ACTC1,
ACTG1, ACTG2, ACTL6A, ACTL6B, ACTL8, ACTN1, ACTN2, ACTN4, ACTR10, ACTR1A, ACTR1B, ACTR2, ACTR3, ACTR3B, ACTR3C, ACTR5, ACTR6, ACVR1, ACVR1B, ACVR2A, ACY1, ACYP1, ACYP2, ADA, ADA2,
ADAD2, ADAM10, ADAM17, ADAM32, ADAM8, ADAMTS1, ADAMTS15, ADAMTS16, ADAMTS18, ADAMTS19, ADAMTS6, ADAMTSL3, ADAMTSL4, ADAR, ADARB1, ADAT1, ADCK2, ADCK5, ADCY1, ADCY10, ADCY3, ADCY4, ADCY5, ADCY7, ADCY9,
ADD1, ADD2, ADD3, ADGB, ADGRE2, ADGRE5, ADGRF3, ADGRG1, ADGRG4, ADGRL1, ADH4, ADH5, ADI1, ADIPOR1, ADIPOR2, ADISSP, ADK, ADNP, ADNP2, ADO, ADORA2A, ADPGK, ADPRH, ADPRS, ADRA2A,
ADRA2C, ADRB2, ADRM1, ADSL, ADSS2, AEBP1, AEBP2, AFDN, AFF1, AFF4, AFG2A, AFG2B, AFG3L2, AFTPH, AGA, AGAP1, AGAP10P, AGAP2, AGAP3, AGAP4, AGAP5, AGAP6, AGAP7P, AGAP9, AGBL2,
AGFG1, AGFG2, AGK, AGL, AGO1, AGO2, AGO3, AGO4, AGPAT1, AGPAT3, AGPAT5, AGPS, AGR3, AGTPBP1, AGTRAP, AGXT, AGXT2, AHCTF1, AHCY, AHCYL1, AHCYL2, AHNAK, AHNAK2, AHSA1, AHSA2P,
AHSG, AIDA, AIF1, AIFM1, AIG1, AIMP1, AIMP2, AIP, AIRIM, AK1, AK2, AK3, AK5, AK7, AK9, AKAP1, AKAP10, AKAP11, AKAP13, AKAP14, AKAP17A, AKAP8, AKAP8L, AKAP9, AKIP1,
AKIRIN1, AKIRIN2, AKNA, AKR1A1, AKR1B1, AKR1B10, AKR1B15, AKR1C1, AKR1C2, AKR1C3, AKR1C4, AKR1C8, AKR1D1, AKR1E2, AKR7A2, AKR7A3, AKT1, AKT2, AKT3, AKTIP, AL603926, ALAD, ALAS1, ALB, ALDH16A1,
ALDH18A1, ALDH1A1, ALDH1A2, ALDH1A3, ALDH1B1, ALDH1L1, ALDH2, ALDH3A2, ALDH4A1, ALDH5A1, ALDH6A1, ALDH8A1, ALDH9A1, ALDOA, ALDOB, ALDOC, ALG1, ALG13, ALG2, ALG5, ALG6, ALK, ALKBH1, ALKBH4, ALKBH5,
ALKBH8, ALMS1, ALOX12B, ALOX5, ALOX5AP, ALOXE3, ALPK2, ALS2CL, ALYREF, AMD1, AMDHD2, AMH, AMIGO2, AMMECR1, AMN, AMOT, AMPD1, AMPD2, AMPD3, AMPH, AMT, AMZ2, ANAPC1, ANAPC11, ANAPC13,
ANAPC15, ANAPC2, ANAPC4, ANAPC5, ANAPC7, ANGEL1, ANGEL2, ANK1, ANK2, ANKAR, ANKEF1, ANKFY1, ANKHD1, ANKIB1, ANKK1, ANKMY2, ANKRA2, ANKRD10, ANKRD11, ANKRD12, ANKRD13A, ANKRD13C, ANKRD13D, ANKRD16, ANKRD17,
ANKRD2, ANKRD20A1, ANKRD22, ANKRD24, ANKRD27, ANKRD28, ANKRD30A, ANKRD30B, ANKRD31, ANKRD35, ANKRD36, ANKRD42, ANKRD44, ANKRD46, ANKRD49, ANKRD54, ANKRD7, ANKS1A, ANKZF1, ANO6, ANO8, ANP32A, ANP32B, ANP32D, ANP32E,
ANPEP, ANTXR2, ANXA1, ANXA11, ANXA13, ANXA2, ANXA3, ANXA4, ANXA5, ANXA6, ANXA7, ANXA8, ANXA8L1, AOAH, AP1B1, AP1G1, AP1G2, AP1M1, AP1M2, AP1S1, AP1S2, AP1S3, AP2A1, AP2A2, AP2B1,
AP2M1, AP2S1, AP3B1, AP3B2, AP3D1, AP3M1, AP3M2, AP3S1, AP4B1, AP5M1, AP5S1, AP5Z1, APAF1, APBA1, APBA2, APBB1, APBB1IP, APC, APC2, APEH, APEX1, APH1B, API5, APIP, APLP2,
APMAP, APOA1, APOA4, APOB, APOBEC3B, APOBEC3C, APOBEC3D, APOBEC3F, APOBEC3G, APOBR, APOC2, APOC3, APOD, APOH, APOL1, APOL2, APOL3, APOL4, APOO, APOOL, APPL1, APRT, APTX, AQR, ARAF,
ARAP1, ARAP2, ARB2A, ARCN1, AREG, AREL1, ARF1, ARF3, ARF4, ARF5, ARF6, ARFGAP1, ARFGAP2, ARFGAP3, ARFGEF1, ARFGEF2, ARFGEF3, ARFIP1, ARFIP2, ARFRP1, ARG1, ARGLU1, ARHGAP1, ARHGAP10, ARHGAP11A,
ARHGAP11B, ARHGAP15, ARHGAP17, ARHGAP18, ARHGAP21, ARHGAP22, ARHGAP25, ARHGAP26, ARHGAP27, ARHGAP30, ARHGAP31, ARHGAP32, ARHGAP33, ARHGAP35, ARHGAP4, ARHGAP42, ARHGAP44, ARHGAP45, ARHGAP6, ARHGAP9, ARHGDIA, ARHGDIB, ARHGEF1, ARHGEF10L, ARHGEF12,
ARHGEF17, ARHGEF18, ARHGEF2, ARHGEF3, ARHGEF4, ARHGEF40, ARHGEF6, ARHGEF7, ARHGEF9, ARID1A, ARID1B, ARID2, ARID3B, ARID4A, ARID4B, ARID5A, ARID5B, ARIH1, ARIH2, ARK2C, ARK2N, ARL1, ARL11, ARL13A, ARL14EP,
ARL17B, ARL2, ARL2BP, ARL3, ARL4C, ARL4D, ARL5A, ARL5B, ARL5C, ARL6IP1, ARL6IP4, ARL6IP5, ARL6IP6, ARL8A, ARL8B, ARLN, ARMC1, ARMC10, ARMC5, ARMC6, ARMC7, ARMC8, ARMCX3, ARMCX6, ARMH3,
ARNT, ARPC1A, ARPC2, ARPC3, ARPC4, ARPC5, ARPC5L, ARPIN, ARPP19, ARRB1, ARRB2, ARRDC1, ARRDC1-AS1, ARRDC2, ARSA, ARSD, ARSG, ARSK, ART4, ARTN, ARV1, ARVCF, ASAH1, ASAP1, ASAP2,
ASAP3, ASB14, ASB7, ASB8, ASCC1, ASCC2, ASCC3, ASF1A, ASF1B, ASH1L, ASH2L, ASIC2, ASIC4, ASL, ASMTL, ASNS, ASNSD1, ASPH, ASPM, ASPSCR1, ASS1, ASXL1, ASXL2, ATAD1, ATAD2,
ATAD2B, ATAD3A, ATAD3B, ATAD3C, ATAD5, ATCAY, ATE1, ATF1, ATF2, ATF4, ATF6, ATF7, ATF7IP, ATF7IP2, ATG101, ATG12, ATG13, ATG14, ATG16L1, ATG16L2, ATG2A, ATG3, ATG4B, ATG4D, ATG5,
ATG7, ATG9A, ATIC, ATL1, ATL2, ATL3, ATM, ATMIN, ATOH8, ATOSA, ATOSB, ATOX1, ATP10D, ATP11A, ATP11B, ATP12A, ATP13A1, ATP13A2, ATP13A3, ATP13A4, ATP1A1, ATP1A1-AS1, ATP1A2, ATP1A3, ATP1A4,
ATP1B1, ATP1B3, ATP2A1, ATP2A2, ATP2A3, ATP2B1, ATP2B2, ATP2B3, ATP2B4, ATP2C2, ATP4A, ATP5F1A, ATP5F1B, ATP5F1C, ATP5F1D, ATP5F1E, ATP5F1EP2, ATP5IF1, ATP5MC1, ATP5MC2, ATP5MC3, ATP5ME, ATP5MF, ATP5MG, ATP5MJ,
ATP5MK, ATP5PB, ATP5PD, ATP5PF, ATP5PO, ATP6AP1, ATP6AP2, ATP6V0B, ATP6V0C, ATP6V0D1, ATP6V0E1, ATP6V0E2, ATP6V1A, ATP6V1B1, ATP6V1B2, ATP6V1C1, ATP6V1D, ATP6V1E1, ATP6V1F, ATP6V1G1, ATP6V1G2, ATP6V1H, ATP8A1, ATP8A2, ATP8B1,
ATP8B4, ATPAF1, ATPAF2, ATR, ATRAID, ATRIP, ATRNL1, ATRX, ATXN10, ATXN2, ATXN2L, ATXN3, ATXN7, ATXN7L3, AUH, AUP1, AUTS2, AVEN, AVL9, AWAT1, AXDND1, AXIN1, AZGP1, AZI2, AZIN1,
AZIN2, AZU1, B1H0U8, B2M, B3GALT4, B3GAT1, B3GAT2, B3GAT3, B3GLCT, B3GNT1, B3GNT4, B4DLE8, B4GALNT3, B4GALT1, B4GALT3, B4GALT4, B4GALT5, BABAM1, BABAM2, BACH1, BAD, BAG1, BAG2, BAG4, BAG5,
BAG6, BAHD1, BAIAP2, BAIAP2L2, BAK1, BANF1, BANK1, BANP, BAP1, BARD1, BASP1, BATF, BATF3, BAX, BAZ1A, BAZ1B, BAZ2A, BAZ2B, BBC3, BBLN, BBS1, BBS2, BBS4, BBS9, BBX,
BCAP29, BCAP31, BCAR1, BCAS2, BCAS3, BCAT2, BCCIP, BCHE, BCKDHA, BCKDHB, BCL10, BCL11A, BCL11B, BCL2, BCL2A1, BCL2L1, BCL2L13, BCL3, BCL6, BCL7A, BCL7B, BCL7C, BCL9L, BCLAF1, BCOR,
BCR, BCS1L, BDH1, BDH2, BECN1, BEND5, BET1, BEX3, BEX4, BFAR, BFSP1, BGLAP, BHLHE40, BICD1, BICD2, BICRA, BICRAL, BID, BIN1, BIN2, BIRC2, BIRC6, BIVM, BKGD, BLCAP,
BLK, BLM, BLMH, BLOC1S1, BLOC1S2, BLOC1S3, BLOC1S4, BLOC1S5, BLOC1S6, BLTP1, BLTP2, BLTP3A, BLTP3B, BLVRA, BLVRB, BLZF1, BMAL1, BMERB1, BMI1, BMP15, BMP2K, BMP6, BMP7, BMS1, BNC2,
BNIP1, BNIP2, BNIP3L, BOD1L1, BOK, BOLA2, BOLA2B, BOLA3, BORCS5, BORCS6, BORCS7, BORCS8-MEF2B, BPGM, BPHL, BPIFA2, BPIFA3, BPIFB1, BPNT1, BPNT2, BPTF, BRAF, BRAT1, BRCC3, BRD1, BRD10,
BRD2, BRD3, BRD4, BRD7, BRD8, BRD9, BRDT, BRF2, BRI3, BRI3BP, BRIX1, BRMS1, BRMS1L, BROX, BRPF1, BRPF3, BRWD1, BRWD3, BSDC1, BSG, BSPRY, BST1, BST2, BTAF1, BTBD1,
BTBD10, BTBD16, BTBD2, BTBD6, BTF3, BTF3L4, BTG1, BTG2, BTG3, BTK, BTN2A1, BTN2A2, BTN3A1, BTN3A2, BTN3A3, BTRC, BUB3, BUD13, BUD23, BUD31, BYSL, BZW1, BZW2, C11orf21, C11orf24,
C11ORF48, C11orf58, C11orf68, C12orf43, C12orf57, C12orf76, C14orf119, C14orf39, C15orf61, C16orf54, C16orf78, C16orf89, C17orf75, C18ORF21, C19orf12, C19orf25, C19orf33, C19orf53, C1D, C1GALT1, C1GALT1C1, C1orf122, C1orf162, C1orf167, C1orf174,
C1orf198, C1orf21, C1orf226, C1orf35, C1orf52, C1orf56, C1orf87, C1QBP, C1QTNF6, C1QTNF9, C1RL, C22orf39, C2CD2L, C2CD5, C2orf15, C2orf42, C2orf68, C2orf69, C2orf81, C3, C3AR1, C3orf18, C3orf38, C4A, C4B,
C4orf33, C5AR1, C5orf15, C5orf22, C5orf24, C6orf120, C6orf136, C6ORF50, C6orf62, C7orf25, C8orf33, C8orf44, C8orf58, C8orf82, C9, C9orf78, C9orf85, CA1, CA11, CA14, CA2, CA5B, CAB39, CAB39L, CABIN1,
CACFD1, CACNA1A, CACNA1E, CACNA2D2, CACNB1, CACNB3, CACNB4, CACNG2, CACNG6, CACTIN, CACYBP, CAD, CADM1, CADPS2, CAGE1, CALCOCO1, CALCOCO2, CALD1, CALHM2, CALHM6, CALM1, CALM2, CALM3, CALML3, CALML5,
CALR, CALU, CAMK1, CAMK1D, CAMK2A, CAMK2D, CAMK2G, CAMK2N1, CAMK2N2, CAMK4, CAMKK2, CAMLG, CAMSAP1, CAMTA1, CAMTA2, CAND1, CAND2, CANT1, CANX, CAP1, CAP2, CAPG, CAPN1, CAPN12, CAPN13,
CAPN15, CAPN2, CAPN5, CAPN7, CAPN8, CAPNS1, CAPRIN1, CAPRIN2, CAPS2, CAPZA1, CAPZA2, CAPZB, CARD11, CARD14, CARD16, CARD19, CARD8, CARD9, CARHSP1, CARM1, CARMIL2, CARMIL3, CARNS1, CARS1, CARS2,
CASC3, CASD1, CASK, CASKIN1, CASP1, CASP10, CASP14, CASP2, CASP3, CASP4, CASP5, CASP6, CASP7, CASP8, CASP9, CASQ1, CASS4, CAST, CASTOR1, CASZ1, CAT, CATSPERB, CAVIN2, CBFB, CBL,
CBLB, CBLL1, CBLN4, CBR1, CBR3, CBR4, CBX1, CBX2, CBX3, CBX4, CBX5, CBX6, CBX7, CBX8, CC2D1A, CC2D1B, CCAR1, CCAR2, CCDC102B, CCDC110, CCDC12, CCDC120, CCDC124, CCDC127, CCDC13,
CCDC134, CCDC137, CCDC138, CCDC142, CCDC144A, CCDC148, CCDC149, CCDC150, CCDC154, CCDC157, CCDC171, CCDC174, CCDC18, CCDC180, CCDC181, CCDC182, CCDC186, CCDC191, CCDC22, CCDC25, CCDC27, CCDC28A, CCDC28B, CCDC30, CCDC32,
CCDC33, CCDC34, CCDC39, CCDC40, CCDC43, CCDC47, CCDC50, CCDC57, CCDC59, CCDC6, CCDC61, CCDC62, CCDC69, CCDC70, CCDC71, CCDC73, CCDC8, CCDC82, CCDC83, CCDC85A, CCDC85B, CCDC86, CCDC87, CCDC88A, CCDC88B,
CCDC88C, CCDC9, CCDC90B, CCDC91, CCDC92, CCDC93, CCDC97, CCER1, CCK, CCL13, CCL3, CCL4, CCL5, CCM2, CCN5, CCNB1IP1, CCNB2, CCNC, CCND2, CCND3, CCNDBP1, CCNG1, CCNG2, CCNH, CCNI,
CCNK, CCNL1, CCNL2, CCNP, CCNT1, CCNY, CCR6, CCS, CCSER2, CCT2, CCT3, CCT4, CCT5, CCT6A, CCT6B, CCT7, CCT8, CCZ1, CCZ1B, CD101, CD109, CD14, CD151, CD160, CD163,
CD164, CD180, CD1E, CD2, CD22, CD226, CD244, CD247, CD2AP, CD2BP2, CD300A, CD302, CD320, CD33, CD36, CD37, CD38, CD3D, CD3E, CD3G, CD44, CD46, CD47, CD48, CD5,
CD52, CD53, CD55, CD58, CD59, CD6, CD63, CD68, CD69, CD7, CD72, CD74, CD79A, CD79B, CD81, CD83, CD84, CD8A, CD8B, CD9, CD93, CD96, CD99, CD99L2, CDA,
CDADC1, CDAN1, CDC123, CDC14B, CDC16, CDC20, CDC23, CDC25B, CDC27, CDC34, CDC37, CDC40, CDC42, CDC42BPA, CDC42EP3, CDC42SE2, CDC45, CDC50A, CDC50B, CDC5L, CDC73, CDH13, CDH16, CDH19, CDH2,
CDHR3, CDIPT, CDK10, CDK11A, CDK12, CDK13, CDK14, CDK15, CDK16, CDK17, CDK18, CDK19, CDK2, CDK20, CDK2AP1, CDK2AP2, CDK4, CDK5, CDK5RAP1, CDK5RAP3, CDK6, CDK7, CDK8, CDK9, CDKL1,
CDKL2, CDKL3, CDKL5, CDKN1A, CDKN1B, CDKN1C, CDKN2AIP, CDKN2C, CDKN2D, CDRT15, CDRT4, CDS2, CDSN, CDT1, CDV3, CDY1, CDY1B, CDY2A, CDYL, CDYL2, CEACAM19, CEBPB, CEBPD, CEBPE, CEBPG,
CEBPZ, CELF1, CELF2, CELF3, CELF4, CELSR2, CEMIP2, CENPA, CENPB, CENPBD1P, CENPC, CENPE, CENPH, CENPI, CENPK, CENPL, CENPP, CENPQ, CENPS-CORT, CENPU, CENPV, CEP104, CEP126, CEP128, CEP135,
CEP162, CEP170, CEP19, CEP20, CEP250, CEP290, CEP295, CEP350, CEP41, CEP43, CEP57, CEP63, CEP78, CEP83, CEP85, CEP85L, CEPT1, CERK, CERKL, CERS2, CERS4, CERS5, CERS6, CERT1, CES1,
CES2, CES4A, CETN1, CETN2, CETN3, CFAP100, CFAP119, CFAP157, CFAP161, CFAP20, CFAP206, CFAP20DC, CFAP298, CFAP300, CFAP36, CFAP410, CFAP43, CFAP45, CFAP52, CFAP54, CFAP58, CFAP61, CFAP97D1, CFB, CFD,
CFDP1, CFH, CFHR1, CFL1, CFL2, CFLAR, CFTR, CGAS, CGGBP1, CGN, CGNL1, CGRRF1, CHAC2, CHAF1A, CHAMP1, CHCHD1, CHCHD2, CHCHD3, CHCHD4, CHCHD5, CHCHD6, CHCHD7, CHCT1, CHD1, CHD1L,
CHD2, CHD3, CHD4, CHD5, CHD6, CHD7, CHD8, CHD9, CHEK2, CHERP, CHFR, CHGB, CHIC2, CHID1, CHLSN, CHM, CHMP1A, CHMP2A, CHMP2B, CHMP3, CHMP4A, CHMP4B, CHMP4C, CHMP5, CHMP6,
CHMP7, CHN2, CHORDC1, CHP1, CHPF, CHPF2, CHPT1, CHRDL1, CHRM3, CHRNB2, CHST11, CHST12, CHST15, CHST2, CHST9, CHSY1, CHSY3, CHTOP, CHUK, CHURC1-FNTB, CIAO1, CIAO2A, CIAO2B, CIAPIN1, CIB1,
CIBAR1, CIBAR2, CIC, CIDEB, CILK1, CIMIP2A, CIMIP2C, CIP2A, CIRBP, CIRSR, CISD1, CISD2, CISD3, CIT, CITED2, CIZ1, CKAP4, CKAP5, CKLF, CKMT1A, CKMT1B, CKMT2, CKS1B, CKS2, CLASP1,
CLASP2, CLASRP, CLC, CLCC1, CLCN3, CLCN6, CLCN7, CLCNKB, CLDN15, CLDN5, CLEC16A, CLEC18C, CLEC2B, CLEC2D, CLEC4A, CLEC4F, CLEC7A, CLGN, CLIC1, CLIC2, CLIC3, CLIC4, CLIC5, CLIC6, CLINT1,
CLIP1, CLIP2, CLIP4, CLK1, CLK2, CLK3, CLK4, CLMP, CLN6, CLNK, CLNS1A, CLP1, CLPB, CLPP, CLPTM1, CLPTM1L, CLPX, CLSTN1, CLTA, CLTB, CLTC, CLTCL1, CLTRN, CLU, CLUH,
CLYBL, CMAS, CMC1, CMC2, CMC4, CMIP, CMKLR2, CMPK1, CMPK2, CMSS1, CMTM1, CMTM3, CMTM5, CMTM6, CMTM7, CMTR1, CMYA5, CNBP, CNDP2, CNGA4, CNGB1, CNGB3, CNIH1, CNIH4, CNN2,
CNN3, CNNM3, CNOT1, CNOT10, CNOT11, CNOT2, CNOT3, CNOT6, CNOT6L, CNOT7, CNOT8, CNOT9, CNP, CNPPD1, CNPY2, CNPY3, CNPY4, CNST, CNTF, CNTLN, CNTN3, CNTN4, CNTNAP1, CNTNAP3, CNTNAP3B,
CNTNAP4, CNTRL, CNTROB, COA3, COA4, COA5, COA6, COASY, COG1, COG2, COG3, COG4, COG5, COG6, COG7, COG8, COIL, COL11A2, COL13A1, COL15A1, COL16A1, COL18A1, COL1A1, COL1A2, COL20A1,
COL24A1, COL27A1, COL28A1, COL5A1, COL6A2, COL6A6, COLGALT1, COLGALT2, COMMD1, COMMD10, COMMD2, COMMD3, COMMD4, COMMD5, COMMD6, COMMD7, COMMD8, COMMD9, COMT, COMTD1, COPA, COPB1, COPB2, COPE, COPG1,
COPG2, COPRS, COPS2, COPS3, COPS4, COPS5, COPS6, COPS7A, COPS7B, COPS8, COPS9, COPZ1, COQ10A, COQ10B, COQ2, COQ5, COQ6, COQ7, COQ8A, COQ8B, COQ9, CORO1A, CORO1B, CORO1C, CORO6,
CORO7-PAM16, COTL1, COX11, COX14, COX15, COX17, COX19, COX20, COX4I1, COX5A, COX5B, COX6A1, COX6A1P2, COX6B1, COX6C, COX7A2, COX7A2L, COX7B, COX7C, COX8A, COXFA4, CPA2, CPA5, CPAP, CPD,
CPLANE2, CPN2, CPNE1, CPNE2, CPNE3, CPNE4, CPNE5, CPNE6, CPNE7, CPNE8, CPNE9, CPOX, CPPED1, CPQ, CPSF1, CPSF2, CPSF3, CPSF4, CPSF4L, CPSF6, CPSF7, CPT1A, CPT1B, CPT2, CPTP,
CPVL, CR1, CRACD, CRACDL, CRACR2A, CRADD, CRAMP1, CRAT, CRB3, CRBN, CRCP, CREB1, CREB3, CREB3L2, CREB3L3, CREB3L4, CREBBP, CREBL2, CREBRF, CREG1, CRELD2, CREM, CRIP1, CRIP2, CRIPT,
CRK, CRKL, CRLF3, CRMP1, CRNKL1, CROCC, CROT, CRPPA, CRTAC1, CRTAM, CRTC2, CRTC3, CRY1, CRY2, CRYBG1, CRYL1, CRYZ, CRYZL1, CS, CSDE1, CSE1L, CSF1R, CSGALNACT2, CSK, CSMD3,
CSNK1A1, CSNK1A1L, CSNK1D, CSNK1E, CSNK1G1, CSNK1G2, CSNK1G3, CSNK2A1, CSNK2A2, CSNK2B, CSPG5, CSPP1, CSRNP1, CSRP1, CST3, CST6, CST7, CSTA, CSTB, CSTF1, CSTF2, CSTF2T, CSTF3, CSTPP1, CTAGE1,
CTAGE4, CTAGE8, CTAGE9, CTBP1, CTBP2, CTBS, CTCF, CTCFL, CTDNEP1, CTDP1, CTDSP1, CTDSP2, CTDSPL, CTDSPL2, CTNNA1, CTNNA2, CTNNB1, CTNNBIP1, CTNNBL1, CTNND1, CTNS, CTPS1, CTPS2, CTR9, CTSA,
CTSB, CTSC, CTSD, CTSF, CTSG, CTSH, CTSL, CTSS, CTSW, CTSZ, CTTN, CTTNBP2, CTU2, CUBN, CUEDC2, CUL1, CUL2, CUL3, CUL4A, CUL4B, CUL5, CUL7, CUTA, CUTC, CUX1,
CUX2, CWC22, CWC25, CWC27, CWF19L1, CX3CR1, CXCR2, CXCR4, CXorf38, CXXC1, CXXC5, CYB561A3, CYB561D1, CYB561D2, CYB5A, CYB5B, CYB5R1, CYB5R3, CYB5R4, CYB5R5, CYBA, CYBB, CYBC1, CYBRD1, CYC1,
CYCS, CYFIP1, CYFIP2, CYGB, CYLD, CYP11A1, CYP20A1, CYP26C1, CYP27A1, CYP2A13, CYP2A7, CYP2C19, CYP2C9, CYP2D6, CYP2S1, CYP4F11, CYP4F12, CYP4F2, CYP4F3, CYP4Z1, CYP51A1, CYP8B1, CYRIA, CYRIB, CYSLTR2,
CYSTM1, CYTH1, CYTH2, CYTH3, CYTH4, CYTIP, CZIB, D6RB28, D6REZ9, DAAM1, DAAM2, DAB1, DAB2, DAB2IP, DAD1, DAG1, DAGLA, DALRD3, DAP, DAP3, DAPK1, DAPK3, DARS1, DARS2, DAW1,
DAXX, DAZAP1, DAZAP2, DBH, DBI, DBN1, DBNDD2, DBNL, DBP, DBR1, DBT, DCAF1, DCAF11, DCAF16, DCAF4L1, DCAF5, DCAF6, DCAF7, DCAF8, DCAF8L1, DCAKD, DCBLD1, DCD, DCDC1, DCDC2,
DCK, DCLK3, DCP1B, DCP2, DCPH1, DCPS, DCTD, DCTN1, DCTN2, DCTN3, DCTN4, DCTN5, DCTN6, DCTPP1, DCUN1D1, DCUN1D2, DCUN1D3, DCUN1D5, DCXR, DDA1, DDAH1, DDAH2, DDB1, DDB2, DDC,
DDHD1, DDHD2, DDI1, DDI2, DDIT3, DDIT4, DDOST, DDRGK1, DDT, DDTL, DDX1, DDX10, DDX17, DDX18, DDX19A, DDX19B, DDX20, DDX21, DDX23, DDX24, DDX25, DDX27, DDX39A, DDX39B, DDX3X,
DDX3Y, DDX4, DDX41, DDX42, DDX46, DDX47, DDX49, DDX5, DDX50, DDX51, DDX53, DDX54, DDX55, DDX56, DDX59, DDX6, DDX60, DDX60L, DECR1, DECR2, DEDD2, DEF6, DEF8, DEFA1, DEFA1B,
DEFA3, DEGS1, DEK, DELE1, DENND10, DENND1A, DENND1B, DENND1C, DENND2A, DENND2C, DENND2D, DENND3, DENND4A, DENND4B, DENND4C, DENND5A, DENND5B, DENND6A, DENR, DEPDC1, DERA, DERL1, DERL2, DERL3, DES,
DESI2, DEUP1, DEXI, DFFA, DFFB, DGAT1, DGAT2L6, DGCR2, DGCR6, DGCR6L, DGKA, DGKB, DGKD, DGKE, DGKI, DGKQ, DGKZ, DGLUCY, DGUOK, DHCR7, DHDDS, DHFR, DHODH, DHPS, DHRS1,
DHRS3, DHRS4, DHRS4L2, DHRS7, DHRS7B, DHRSX, DHX15, DHX16, DHX29, DHX30, DHX32, DHX34, DHX36, DHX37, DHX38, DHX40, DHX57, DHX8, DHX9, DIABLO, DIAPH1, DIAPH2, DIAPH3, DICER1, DIDO1,
DIMT1, DIP2A, DIRC1, DIS3, DIS3L, DIXDC1, DKC1, DLAT, DLD, DLG1, DLG3, DLG5, DLGAP4, DLST, DMAC1, DMAC2, DMAC2L, DMAP1, DMBT1, DMD, DMGDH, DMKN, DMRT2, DMRTB1, DMRTC2,
DMTN, DMWD, DNAAF1, DNAAF10, DNAAF11, DNAAF2, DNAAF5, DNAH1, DNAH10, DNAH12, DNAH17, DNAH2, DNAH5, DNAH6, DNAH7, DNAH8, DNAH9, DNAI2, DNAI3, DNAI7, DNAJA1, DNAJA2, DNAJA3, DNAJA4, DNAJB1,
DNAJB11, DNAJB12, DNAJB14, DNAJB4, DNAJB6, DNAJB8, DNAJB9, DNAJC1, DNAJC10, DNAJC11, DNAJC13, DNAJC15, DNAJC17, DNAJC19, DNAJC2, DNAJC21, DNAJC24, DNAJC25, DNAJC3, DNAJC30, DNAJC4, DNAJC5, DNAJC7, DNAJC8, DNAJC9,
DNASE1, DNASE1L1, DNASE2, DNHD1, DNLZ, DNM1, DNM1L, DNM2, DNM3, DNMBP, DNMT1, DNMT3A, DNPEP, DNPH1, DNTTIP1, DNTTIP2, DOCK1, DOCK10, DOCK11, DOCK2, DOCK3, DOCK4, DOCK5, DOCK6, DOCK7,
DOCK8, DOCK9, DOHH, DOK1, DOK2, DOK3, DOK6, DOK7, DOLPP1, DOP1B, DPAGT1, DPEP2, DPF2, DPH1, DPH5, DPH7, DPM1, DPM2, DPM3, DPP4, DPP7, DPP8, DPP9, DPPA2, DPY19L1,
DPY19L4, DPY30, DPYD, DPYSL2, DPYSL3, DPYSL5, DR1, DRAM2, DRAP1, DRC1, DRC2, DRC4, DRC7, DRC9, DRG1, DRG2, DRP2, DSC1, DSC2, DSC3, DSEL, DSG1, DSN1, DSP, DST,
DSTN, DTD1, DTD2, DTL, DTNB, DTNBP1, DTWD1, DTX3L, DTX4, DTYMK, DUOX1, DUOX2, DUS1L, DUS2, DUS3L, DUSP1, DUSP10, DUSP11, DUSP12, DUSP14, DUSP2, DUSP22, DUSP23, DUSP26, DUSP3,
DUSP5, DUSP6, DUSP7, DUT, DVL1, DVL2, DVL3, DXO, DYDC1, DYDC2, DYM, DYNC1H1, DYNC1I1, DYNC1I2, DYNC1LI1, DYNC1LI2, DYNC2I2, DYNLL1, DYNLRB1, DYNLRB2, DYNLT1, DYNLT2, DYNLT3, DYRK1A, DYRK1B,
DYRK2, DYRK4, DYSF, DZIP3, E2F3, E4F1, E7EMT2, E7ENX8, E7EQL1, E9PAM4, EAF1, EAF2, EAPP, EARS2, EBAG9, EBF1, EBNA1BP2, EBP, EBPL, ECD, ECE1, ECH1, ECHDC1, ECHDC2, ECHS1
